# Atherothrombosis

Organism: Homo sapiens
Source: DisGeNET, all sources
Class: Acquired Abnormality

Score 0.1 to 0.3 (1):
CRP

Score below 0.1, mostly text-mined (114):
- SERPINE1 (serpin family E member 1)
- F3 (coagulation factor III, tissue factor)
- PTGS2 (prostaglandin-endoperoxide synthase 2)
- CD40LG (CD40 ligand)
- F2R (coagulation factor II thrombin receptor)
- MT-CO2 (mitochondrially encoded cytochrome c oxidase II)
- MTHFR (methylenetetrahydrofolate reductase)
- VWF (von Willebrand factor)
- MTCO2P12 (MT-CO2 pseudogene 12)
- APOE (apolipoprotein E)
- CD5L (CD5 molecule like)
- CD40 (CD40 molecule)
- CD69 (CD69 molecule)
- DNMT1 (DNA methyltransferase 1)
- GPI (glucose-6-phosphate isomerase)
- IL1B (interleukin 1 beta)
- GP6 (glycoprotein VI platelet)
- CBS (cystathionine beta-synthase)
- PTGS1 (prostaglandin-endoperoxide synthase 1)
- BGN (biglycan)
- CD36 (CD36 molecule (CD36 blood group))
- F2 (coagulation factor II, thrombin)
- F5 (coagulation factor V)
- IL1A (interleukin 1 alpha)
- IL6 (interleukin 6)
- LGALS3 (galectin 3)
- LPA (lipoprotein(a))
- MMP9 (matrix metallopeptidase 9)
- MT-CO1 (mitochondrially encoded cytochrome c oxidase I)
- PLG (plasminogen)
- PTGIR (prostaglandin I2 receptor)
- TLR2 (toll like receptor 2)
- CLEC1B (C-type lectin domain family 1 member B)
- PGPEP1 (pyroglutamyl-peptidase I)
- ABCA1 (ATP binding cassette subfamily A member 1)
- ADRA1A (adrenoceptor alpha 1A)
- ADRA2B (adrenoceptor alpha 2B)
- APOA1 (apolipoprotein A1)
- APOH (apolipoprotein H)
- BDNF (brain derived neurotrophic factor)
- BRS3 (bombesin receptor subtype 3)
- BTK (Bruton tyrosine kinase)
- CAD (carbamoyl-phosphate synthetase 2, aspartate transcarbamylase, and dihydroorotase)
- CALU (calumenin)
- CASP3 (caspase 3)
- CD14 (CD14 molecule)
- CETP (cholesteryl ester transfer protein)
- CPB2 (carboxypeptidase B2)
- CYBB (cytochrome b-245 beta chain)
- CYP2C19 (cytochrome P450 family 2 subfamily C member 19)
- ACE (angiotensin I converting enzyme)
- EDNRA (endothelin receptor type A)
- MARK2 (microtubule affinity regulating kinase 2)
- F10 (coagulation factor X)
- GPR42 (G protein-coupled receptor 42)
- HABP2 (hyaluronan binding protein 2)
- CFH (complement factor H)
- HMGB1 (high mobility group box 1)
- IL1R1 (interleukin 1 receptor type 1)
- TNFRSF9 (TNF receptor superfamily member 9)
- IL18 (interleukin 18)
- ITGA2 (integrin subunit alpha 2)
- ITGB2 (integrin subunit beta 2)
- MMP3 (matrix metallopeptidase 3)
- MSRA (methionine sulfoxide reductase A)
- MTR (5-methyltetrahydrofolate-homocysteine methyltransferase)
- PDGFRB (platelet derived growth factor receptor beta)
- SERPINF1 (serpin family F member 1)
- SERPINE2 (serpin family E member 2)
- PLAT (plasminogen activator, tissue type)
- PON2 (paraoxonase 2)
- PRKAA1 (protein kinase AMP-activated catalytic subunit alpha 1)
- PRKAA2 (protein kinase AMP-activated catalytic subunit alpha 2)
- PRKAB1 (protein kinase AMP-activated non-catalytic subunit beta 1)
- PROC (protein C, inactivator of coagulation factors Va and VIIIa)
- PTGER2 (prostaglandin E receptor 2)
- SELP (selectin P)
- SLC3A2 (solute carrier family 3 member 2)
- SPP1 (secreted phosphoprotein 1)
- SSTR4 (somatostatin receptor 4)
- TBXA2R (thromboxane A2 receptor)
- TFPI (tissue factor pathway inhibitor)
- THBD (thrombomodulin)
- TLR4 (toll like receptor 4)
- TNF (tumor necrosis factor)
- TNFSF4 (TNF superfamily member 4)
- VCAM1 (vascular cell adhesion molecule 1)
- NR1I2 (nuclear receptor subfamily 1 group I member 2)
- F2RL3 (F2R like thrombin or trypsin receptor 3)
- LPAR2 (lysophosphatidic acid receptor 2)
- KLF4 (KLF transcription factor 4)
- LIPG (lipase G, endothelial type)
- GDF15 (growth differentiation factor 15)
- CXCR6 (C-X-C motif chemokine receptor 6)
- TRS-AGA2-3 (tRNA-Ser (anticodon AGA) 2-3)
- PADI4 (peptidyl arginine deiminase 4)
- PANX1 (pannexin 1)
- RMC1 (regulator of MON1-CCZ1)
- NOX4 (NADPH oxidase 4)
- F11R (F11 receptor)
- IL23A (interleukin 23 subunit alpha)
- RETN (resistin)
- ACKR3 (atypical chemokine receptor 3)
- ACE2 (angiotensin converting enzyme 2)
- P2RY12 (purinergic receptor P2Y12)
- SLC52A2 (solute carrier family 52 member 2)
- DNER (delta/notch like EGF repeat containing)
- NLRP3 (NLR family pyrin domain containing 3)
- PWAR1 (Prader Willi/Angelman region RNA 1)
- ZNF746 (zinc finger protein 746)
- MIR146A (microRNA 146a)
- MIR21 (microRNA 21)
- MIR339 (microRNA 339)
- LOC102724560 (cystathionine beta-synthase like)

UMLS: C1963943
